# DPRX (divergent-paired related homeobox)

Organism: Homo sapiens
Source: ChEA3 tissue library, other lower GI
Content: genes co-expressed with the factor in samples of this tissue

Co-expressed genes (300):
OR2L5, TEKTL1, MTCO1P39, KRTAP9-2, RP1-52D1.1, AC171558.2, MED28P5, RP1-292L20.2, PRAMEF36P, RP11-344N17.9, CYP2C61P, OR4S1, ANKRD60, MOS, OFD1P10Y, OFD1P12Y, DNAJC8P1, RPL31P54, KPLCE, RP11-552J9.14, OR4M1, OR52J3, RPS27P18, TRIM64DP, RP11-552E4.2,
RPS20P5, AC010240.3, AC068287.1, NMNAT1P4, RP3-389A20.2, KRTAP19-5, KB-1125A3.10, RP11-955H22.4, OR4D2, BPIFB6, POTED, CEND1P1, CTD-2526A2.5, KRTAP19-2, RBMY1A3P, RP11-101P17.14, RP11-228O6.2, RP11-344N17.2, RP11-626K17.2, RP13-77O11.11, AC098817.5, SPACA1, C2orf69P1, AC019084.7, HNF4GP1,
CABS1, OR4A4P, ACTR3BP5, OR52J2P, OR4X7P, COX6B1P2, RP11-560L11.1, OR10K2, TPT1P8, OR8K5, RP11-497J7.2, PRELID3BP3, IFNA17, OR4D6, KRTAP22-1, MRGPRX2, RP5-831C21.1, GJA10, CYCSP26, SALL4P6, MRPL20P1, RP11-335E8.1, OR1S2, CLNS1AP1, RP11-19N8.3,
VN1R17P, RP11-344N17.11, OFD1P1Y, AC012075.1, RP11-344N17.12, NF1P10, AC011998.4, EIF1P5, KRTAP4-5, TFAMP1, OR10K1, OR4C3, RP11-10G15.4, GM2AP1, MAGEB6, RP11-616L12.4, RP11-651K21.1, RP6-186E3.1, OR5M3, OR2AK2, CTD-2057J6.1, HMGN1P16, OR4X1, OR2L8, TRIM42,
FRG2EP, RP11-466J24.1, RP11-710N8.3, RPS12P15, OR52E2, TRIM51, ANKRD54P1, RP13-492C18.1, CTB-95B16.1, RP11-550C4.4, CCDC140, RP11-795A2.2, SUCLA2P2, TRAV40, DEFB106A, SLC29A4P1, TRAJ35, RP11-362A1.2, RP11-169D4.3, AC068042.1, OR10X1, OR52A5, RP11-505P4.5, CDY2A, OR5H2,
NMNAT1P2, RPL21P41, BCRP4, RP11-163O19.10, OR5K4, OR4B1, KRTAP19-6, RP4-756H11.4, AMTN, RP11-715I4.1, OR5H1, ALG1L14P, OR4C45, RP11-373D7.1, PIP5K1P2, ADIG, OR2G2, RP11-552E4.5, OR2L3, ARHGAP23P1, OR52E4, AC073310.4, OR8B12, RP11-686D22.2, OR51AB1P,
CLDN17, CXorf66, RP11-90P16.1, EIF4EP3, GSTA11P, TRIM51JP, RP11-1394O16.1, KRT85, OR10G9, KHSRPP1, GTF2IP6, CTD-2139B15.1, RP11-706C16.13, THAP12P4, AF196972.4, RP11-632K21.6, AC006153.3, RP11-471N19.1, C7orf33, RP11-629O1.4, AC017028.1, OFD1P15Y, SUCLA2P1, RP5-865E18.2, RP11-745H7.1,
AC005237.2, OFD1P16Y, OR52Q1P, MAGEA1, OR5H6, OPN1MW2, JCHAINP1, RP3-481F12.1, RP11-636N17.1, AC021021.1, RP5-1033H2.1, RP11-552J9.12, RP11-347C12.8, RP11-1O2.2, OR10H3, OR51A7, RP1-203P18.1, MTCL1P1, RP11-220H4.2, DEFB103A, SPO11, KRT28, HTR1A, PMPCAP1, RPS20P25,
MARK3P3, AC092638.2, CTB-14A14.2, RP1-139D8.6, CBX3P8, OR1I1, RP11-583F24.7, TRAJ59, WBP2P1, DEFB103B, BNIP3P7, AC063976.2, AP000275.64, RP11-395C17.1, RP11-475D10.5, LUZP4, RP11-12D5.6, OR4F16, OR4F29, RP11-476M19.1, TSEN2P1, OR10G4, RP11-25P11.2, MBD3L5, MEMO1P3,
OR56A1, RP11-106M3.5, RP11-63E5.1, TMEM202, AC092568.1, OR4D11, RP11-332E4.1, MARK2P14, RP11-96J19.4, BOLA3P4, KRTAP4-11, LYZL6, TMEM161BP1, TRAJ9, KB-1410C5.1, RP11-692E14.1, OR7D4, RP11-57A24.2, DCAF13P2, TRMT112P2, MTND3P9, RP11-463M16.5, OR13C4, CH507-42P11.2, RP11-3D23.1,
RP11-174C7.3, MTND4P34, MTND4P33, RP3-431P23.2, AC226119.4, RP11-294C11.9, RPSAP73, OR4E2, TRAV14DV4, OR6J1, RP11-378I6.2, RP11-697G4.4, SLC6A5, AC112220.2, GET1P1, RP11-431K24.2, LL0YNC03-29C1.1, ARL5AP4, ADORA2BP1, RP11-413E1.2, OR52K1, ACTR3P2, MTATP6P21, RPL36P1, CXorf51A,
MESTP4, FAM24A, PCDH8P1, ZFP64P1, SUCLG2P2, BCAR1P2, AC006130.4, IFNA4, KRTAP10-11, NT5C1B-RDH14, TEX13B, OR6C4, SIGLEC18P, RP1-172N19.3, CHCT1, RNF6P1, OR4A47, CTC-451A6.5, RP11-175G14.2, OR2F2, TRAV12-2, AC013429.4, SPEM2, RP11-597M17.2, CTD-3074O7.7
